# P02775 Salvage pyrimidine ribonucleotides

Organism: Homo sapiens
Source: miEAA, miRWalk Pathways mature

microRNAs (14):
hsa-miR-374b-5p hsa-miR-26b-5p hsa-miR-215-5p hsa-miR-10a-5p hsa-miR-326 hsa-miR-590-3p hsa-miR-34a-5p hsa-miR-484 hsa-miR-335-5p hsa-miR-192-5p hsa-let-7b-5p hsa-miR-361-5p hsa-miR-16-5p hsa-let-7a-5p
